histone H3R26 methyltransferase activity
Arabidopsis thaliana, Gene Ontology annotations

Catalysis of the reaction: S-adenosyl-L-methionine + (histone H3)-arginine (position 26) = S-adenosyl-L-homocysteine + (histone H3)-N-methyl-arginine (position 26). This reaction is the addition of a methyl group to the arginine residue at position 26 of histone H3.

Identifier: GO:0140903
Synonyms: histone H3R26 arginine methyltransferase activity; histone methylase activity (H3-R26 specific); histone methyltransferase activity (H3-R26 specific); histone-arginine N-methyltransferase activity (H3-R26 specific); histone-H3R26 methyltransferase activity
Parent terms: is a protein-arginine N-methyltransferase activity; is a histone H3 methyltransferase activity
Aspect: molecular function
Evidence codes: IDA direct assay; IEA electronic annotation

Genes annotated directly (2):
- PRMT4A (protein arginine methyltransferase 4A): enables, IDA PMID:18660432; IEA
- PRMT4B (protein arginine methyltransferase 4B): enables, IDA PMID:18660432; IEA
